Organism: Homo sapiens
Source: Probes & Drugs

Targets (5):
- CYP3A4 (cytochrome P450 family 3 subfamily A member 4): biochemical pActivity 6.92
- CYP2C8 (cytochrome P450 family 2 subfamily C member 8): biochemical pActivity 5.75
- CYP26B1 (cytochrome P450 family 26 subfamily B member 1): biochemical pActivity 8.51
- CYP26A1 (cytochrome P450 family 26 subfamily A member 1): biochemical pActivity 8.37
- CYP2C9 (cytochrome P450 family 2 subfamily C member 9): biochemical pActivity 5.24

Compound: R116010
